Gene set: Synthesis Of (16-20)-Hydroxyeicosatetraenoic Acids (HETE)
Species: Homo sapiens
Database: Enrichr library Reactome Pathways 2024
Set type: genes taking part in a curated pathway
Resource: https://reactome.org/download-data

Genes (9):
CYP2C9, CYP4A11, CYP4F2, CYP1A2, CYP1B1, CYP2U1, CYP2C8, CYP2C19, CYP1A1
